# autophagosome organization (GO:1905037)

Organism: Caenorhabditis elegans
Source: WormEnrichr library Coexpression Predicted GO Biological Process 2018
Set type: genes predicted for the term from their co-expression with genes already linked to it

Genes (102):
- ags-3 (Activator of G protein signaling;TPR_REGION domain-containing protein;Tetratricopeptide repeat protein 28)
- ain-2 (ALG-1)
- alg-2 (Protein argonaute-1)
- arf-1 (ADP-ribosylation factor 1-like 2)
- asd-1 (RRM domain-containing protein)
- ash-2 (B30.2/SPRY domain-containing protein;Set1/Ash2 histone methyltransferase complex subunit ash-2)
- atg-18 (Autophagy-related protein 18)
- atg-2 (Autophagy-related protein 2)
- bath-43
- bir-1 (Chromosomal passenger complex protein bir-1)
- bra-1 (MYND-type domain-containing protein)
- C56E6.2 (Ras-related protein Rab-21)
- cav-1 (Caveolin;Caveolin-1)
- cdc-14 (Tyrosine-protein phosphatase cdc-14)
- cdc-25.2 (M-phase inducer phosphatase;M-phase inducer phosphatase cdc-25.2)
- cdk-4 (Cyclin-dependent kinase 4 homolog)
- cdl-1 (Histone RNA hairpin-binding protein)
- cdt-1 (CDT1 Geminin-binding domain-containing protein)
- cec-4 (Chromo domain-containing protein cec-4)
- ceh-20 (Homeobox protein ceh-20)
- cfz-2 (Frizzled-2)
- chd-3 (Chromodomain-helicase-DNA-binding protein 3 homolog)
- cht-1 (putative endochitinase)
- cks-1 (Cyclin-dependent kinases regulatory subunit)
- coh-1 (Rad21/Rec8-like protein C-terminal eukaryotic domain-containing protein;Rad21_Rec8 domain-containing protein)
- copz-1 (putative coatomer subunit zeta)
- cst-1 (Serine/threonine-protein kinase cst-1 37kDa subunit)
- dct-1 (NIP3 homolog)
- dhhc-1 (Palmitoyltransferase)
- dhhc-10 (Palmitoyltransferase)
- dpff-1 (Zinc finger protein dpff-1)
- dpy-27 (Chromosome condensation protein dpy-27)
- dpy-30 (Dosage compensation protein dpy-30)
- elof-1 (Transcription elongation factor 1 homolog)
- elt-1 (GATA-type domain-containing protein;Transcription factor elt-1)
- epc-1 (Enhancer of polycomb-like protein)
- epg-2 (Ectopic P granules protein 2)
- epg-7 (Autophagy-related protein 11 C-terminal domain-containing protein)
- eya-1 (Protein phosphatase eya-1)
- F33H2.3 (Acidic leucine-rich nuclear phosphoprotein 32-related protein 1)
- flwr-1 (Calcium channel flower)
- fox-1 (Sex determination protein fox-1)
- gei-4 (BZIP domain-containing protein)
- gldi-4 (ZZ-type domain-containing protein)
- gnrr-2 (G-protein coupled receptors family 1 profile domain-containing protein)
- hel-1 (Spliceosome RNA helicase DDX39B homolog)
- his-72 (Histone H3.3 type 2)
- hlh-14 (Helix-loop-helix protein 14)
- hlh-2 (Helix-loop-helix protein hlh-2)
- hmg-1.1 (HMG box domain-containing protein)
- hmg-1.2 (High mobility group protein 1.2)
- hrpa-1 (Heterogeneous nuclear ribonucleoprotein A1)
- ldb-1 (LIM domain-binding protein 1;LIM interaction domain-containing protein)
- lgg-1 (Protein lgg-1)
- lgg-2 (Protein lgg;Protein lgg-2)
- lin-15B (Protein lin-15B)
- lin-66 (GATA-type domain-containing protein)
- lnp-1 (Endoplasmic reticulum junction formation protein lunapark;Endoplasmic reticulum junction formation protein lunapark-1)
- lsy-2 (Zinc finger protein lsy-2)
- mab-20 (Semaphorin-2A)
- mag-1 (Protein mago nashi homolog)
- mdt-18 (Mediator of RNA polymerase II transcription subunit 18)
- mec-8 (RRM domain-containing protein)
- mig-2 (Ras-related C3 botulinum toxin substrate 1;Signal recognition particle protein)
- mls-2 (Homeobox protein mls-2)
- nono-1 (NOPS domain-containing protein;RRM domain-containing protein)
- nrde-3 (Nuclear RNAi defective-3 protein)
- nsy-1 (Mitogen-activated protein kinase kinase kinase nsy-1;mitogen-activated protein kinase kinase kinase)
- ogt-1 (UDP-N-acetylglucosamine--peptide N-acetylglucosaminyltransferase;protein O-GlcNAc transferase)
- pap-1 (Poly(A) polymerase)
- pbrm-1 (Bromo domain-containing protein;HMG box domain-containing protein)
- pha-4 (Defective pharyngeal development protein 4)
- pix-1 (SH3 domain-containing protein)
- pkn-1 (protein kinase C)
- R04A9.7 (Non-specific serine/threonine protein kinase)
- rab-14 (Ras-related protein Rab-14)
- rsp-2 (putative splicing factor, arginine/serine-rich 2)
- rsp-4 (putative splicing factor, arginine/serine-rich 4)
- rsp-6 (putative splicing factor, arginine/serine-rich 6)
- sam-4 (BLOC-1-related complex subunit 5)
- sdn-1 (Syndecan;putative syndecan)
- sel-12 (Presenilin sel-12)
- set-1 (Histone-lysine N-methyltransferase set-1;SET domain-containing protein)
- sex-1 (Steroid hormone receptor family member cnr14)
- skr-1 (Skp1-related protein)
- sli-1 (E3 ubiquitin-protein ligase CBL)
- sms-2 (Phosphatidylcholine:ceramide cholinephosphotransferase 2)
- snr-1 (Small nuclear ribonucleoprotein Sm D3)
- snrp-3 (U1 small nuclear ribonucleoprotein C)
- sorf-1 (Suppressor of organelle fusion 1)
- swan-1 (WD_REPEATS_REGION domain-containing protein)
- swsn-1 (SANT domain-containing protein;SWI/SNF complex subunit SMARCC2;SWIRM-assoc_1 domain-containing protein)
- sys-1 (Beta-catenin homolog sys-1)
- syx-3 (Putative syntaxin-3)
- taf-12 (Transcription initiation factor TFIID subunit 12)
- tam-1 (RING-type domain-containing protein)
- tsp-21 (Tetraspanin-21)
- ubc-16 (Ubiquitin-conjugating enzyme E2 W)
- ubc-3 (UBC core domain-containing protein;UBIQUITIN_CONJUGAT_2 domain-containing protein)
- unc-37 (Transcription factor unc-37)
- unc-84 (Nuclear migration and anchoring protein unc-84)
- vhl-1 (von Hippel-Lindau tumor suppressor homolog)
